Organism: Danio rerio
Source: FishEnrichr library Phenotype GeneRIF Predicted zscore
Set type: genes predicted for the term from their co-expression with genes already linked to it

Genes (82):
- fbn3 (fibrillin 3)
- rps19 (ribosomal protein S19)
- prps1a (phosphoribosyl pyrophosphate synthetase 1A)
- pcdh18b (protocadherin 18b)
- gatm (glycine amidinotransferase (L-arginine:glycine amidinotransferase))
- smo (smoothened, frizzled class receptor)
- ptch2 (patched 2)
- igf2bp1 (insulin like growth factor 2 mRNA binding protein 1)
- sox10 (SRY-box transcription factor 10)
- lama1 (laminin subunit alpha 1)
- snai1a (snail family zinc finger 1a)
- boc (BOC cell adhesion associated, oncogene regulated)
- znf503 (zinc finger protein 503)
- opn5 (opsin 5)
- vangl2 (VANGL planar cell polarity protein 2)
- elavl1a (ELAV like RNA binding protein 1a)
- wnt5b (wingless-type MMTV integration site family, member 5b)
- hars (histidyl-tRNA synthetase)
- selenoh (selenoprotein H)
- gbx2 (gastrulation brain homeobox 2)
- dvl2 (dishevelled segment polarity protein 2)
- rac1a (Rac family small GTPase 1a)
- cdkn1ca (cyclin dependent kinase inhibitor 1Ca)
- ccnd1 (cyclin D1)
- cdon (cell adhesion associated, oncogene regulated)
- hdac1 (histone deacetylase 1)
- kri1 (KRI1 homolog)
- fbl (fibrillarin rRNA 2'-O-methyltransferase)
- yap1 (Yes1 associated transcriptional regulator)
- aqp3a (aquaporin 3a)
- fzd7a (frizzled class receptor 7a)
- ajuba (ajuba LIM protein)
- amotl2a (angiomotin like 2a)
- hes1 (hes family bHLH transcription factor 1)
- bace2 (beta-secretase 2)
- ephb4b (eph receptor B4b)
- lamb1a (laminin subunit beta 1a)
- gja4 (gap junction protein alpha 4)
- slc24a5 (solute carrier family 24 member 5)
- ssrp1a (structure specific recognition protein 1a)
- hoxd4a (homeobox D4a)
- tfap2a (transcription factor AP-2 alpha)
- atp6v0ca (ATPase H+ transporting V0 subunit ca)
- akt2 (AKT serine/threonine kinase 2)
- cyp2aa9 (cytochrome P450, family 2, subfamily AA, polypeptide 9)
- alcamb (activated leukocyte cell adhesion molecule b)
- slc45a2 (solute carrier family 45 member 2)
- ewsr1a (EWS RNA binding protein 1a)
- nog1 (noggin 1)
- sox11a (SRY-box transcription factor 11a)
- dld (deltaD)
- foxd3 (forkhead box D3)
- bms1 (BMS1 ribosome biogenesis factor)
- pmela (premelanosome protein a)
- paics (phosphoribosylaminoimidazole carboxylase, phosphoribosylaminoimidazole succinocarboxamide synthetase)
- rpl5a (ribosomal protein L5a)
- arf1 (ARF GTPase 1)
- cdh2 (cadherin 2, type 1, N-cadherin (neuronal))
- qkia (QKI, KH domain containing, RNA binding a)
- ybx1 (Y box binding protein 1)
- ddx27 (DEAD-box helicase 27)
- cct2 (chaperonin containing TCP1, subunit 2 (beta))
- pax7b (paired box 7b)
- pes1 (pescadillo ribosomal biogenesis factor 1)
- col18a1a (collagen type XVIII alpha 1 chain a)
- dkc1 (dyskerin pseudouridine synthase 1)
- rbmx (RNA binding motif protein X-linked)
- gar1 (GAR1 ribonucleoprotein)
- sae1 (SUMO1 activating enzyme subunit 1)
- rab11a (RAB11a, member RAS oncogene family)
- id1 (inhibitor of DNA binding 1, HLH protein)
- plod1a (procollagen-lysine, 2-oxoglutarate 5-dioxygenase 1a)
- crabp2b (cellular retinoic acid binding protein 2, b)
- snu13b (SNU13 homolog, small nuclear ribonucleoprotein b (U4/U6.U5))
- ddx46 (DEAD-box helicase 46)
- smarca4a (SWI/SNF related BAF chromatin remodeling complex subunit ATPase 4a)
- naca (nascent polypeptide associated complex subunit alpha)
- gli2b (GLI family zinc finger 2b)
- lfng (LFNG O-fucosylpeptide 3-beta-N-acetylglucosaminyltransferase)
- etv4 (ETS variant transcription factor 4)
- gpc4 (glypican 4)
- gli2a (GLI family zinc finger 2a)

Set: xanthophore
